Disease: erythema multiforme
Species: Rattus norvegicus
Database: Rat Genome Database disease ontology annotations
Description: A skin disease that is a type of allergic reaction located in skin, which occurs in response to medications, infections, or illness.
Identifier: DOID:0050185
Parent terms: is a allergic disease; is a vesiculobullous skin disease; is a Erythema
Child terms with annotated genes: Stevens-Johnson syndrome (44)
Evidence codes: ISO sequence orthology

Genes annotated directly (6):
- Cd40lg (CD40 ligand): ISO PMID:18050371
- Vegfa (vascular endothelial growth factor A): ISO PMID:7738351
- Cd40 (CD40 molecule): ISO PMID:18050371
- Masp2 (MBL associated serine protease 2): ISO from CTD PMID:12904520
- Cd8a (CD8 subunit alpha): susceptibility, ISO PMID:32433748
- RT1-Bb (RT1 class II, locus Bb): ISO PMID:9627123

Further genes annotated to more specific terms (43):
- Alb (albumin)
- Apcs (amyloid P component, serum)
- C1qa (complement C1q A chain)
- C1qc (complement C1q C chain)
- Cav1 (caveolin 1)
- Celf2 (CUGBP, Elav-like family member 2)
- Cfhr1 (complement factor H-related 1)
- Cfp (complement factor properdin)
- Clu (clusterin)
- Cops5 (COP9 signalosome subunit 5)
- Crp (C-reactive protein)
- Csf3 (colony stimulating factor 3)
- Ctnnb1 (catenin beta 1)
- Cul1 (cullin 1)
- Cul4a (cullin 4A)
- Derl1 (derlin 1)
- Elmo1 (engulfment and cell motility 1)
- Ep300 (EP300 lysine acetyltransferase)
- Fbxo6 (F-box protein 6)
- Gstm1 (glutathione S-transferase mu 1)
- Ifng (interferon gamma)
- Lbp (lipopolysaccharide binding protein)
- Lrg1 (leucine-rich alpha-2-glycoprotein 1)
- Mif (macrophage migration inhibitory factor)
- Mir18a (microRNA 18a)
- Nedd4 (NEDD4 E3 ubiquitin protein ligase)
- Nfkbiz (NFKB inhibitor zeta)
- Nos2 (nitric oxide synthase 2)
- Nucb1 (nucleobindin 1)
- Orm1 (orosomucoid 1)
- Parp1 (poly (ADP-ribose) polymerase 1)
- Pml (PML nuclear body scaffold)
- Pros1 (protein S)
- Psmc5 (proteasome 26S subunit, ATPase 5)
- Ptger3 (prostaglandin E receptor 3)
- Ptgis (prostaglandin I2 synthase)
- Rb1 (RB transcriptional corepressor 1)
- Rbx1 (ring-box 1)
- RT1-CE13 (RT1 class I, locus CE13)
- RT1-CE16 (RT1 class I, locus CE16)
- Tnf (tumor necrosis factor)
- Vcp (valosin-containing protein)
- Vwf (von Willebrand factor)
